Gene list: MP_ABNORMAL_PILOSEBACEOUS_UNIT_MORPHOLOGY
Species: Mus musculus
Database: MSigDB 2026.2.Mm, Mammalian Phenotype Ontology
Description: any structural anomaly of an epidermal invagination consisting of hair, hair follicle, arrector pili muscle and sebaceous gland
Exact source: MP:0030572

Members (202):
Aars1, Acer1, Acp2, Adam17, Adamts2, Adamts20, Ahr, Akt1, Apc, Arcn1, Ash1l, Asl, Ass1, Atp7a, Atr, Awat1, Awat2, B4galt1, Barx2, Bcat2, Bcl2, Bloc1s3, Bmal1, Bmp7, Braf,
Brca1, Card14, Cask, Cbs, Cbx7, Cchcr1, Cd109, Cd34, Cdsn, Celsr1, Cers4, Chuk, Cidea, Cisd2, Clcn7, Cst6, Ctnnb1, Ctsl, Cux1, Cyp26b1, Dlg4, Dnase1l2, Dsc1, Dsg3, Dsg4,
Dsp, Eda, Edar, Edaradd, Egfr, Elovl3, En1, Enpp1, Ercc2, Ets2, Fa2h, Far2, Fbxo11, Fgf10, Fgf20, Fgfr2, Fig4, Fign, Flg, Foxe1, Foxn1, Foxq1, Fzd6, Gab1, Gata3,
Gata5, Gjb6, Gk5, Gnrhr, Gorab, Grhl1, Gsdma3, Herc3, Hoxc13, Hoxd13, Hr, Hsd3b6, Ift27, Igf1, Igf1r, Irf6, Itgb2, Itgb6, Itpa, Kdm4c, Kdm7a, Kiss1r, Kl, Krt10, Krt17,
Krt25, Krt27, Krt71, Krt75, Krt76, Ksr1, Lama5, Lbr, Lef1, Lepr, Lgr4, Lhx2, Liph, Lmna, Lncpint, Lrig1, Lrp4, Lyst, Mab21l1, Mir205, Mitf, Mpv17, Mpzl3, Mta2, Myo5a,
Mysm1, Ncoa6, Nedd4, Ngfr, Nhlh2, Nog, Nsdhl, Oat, Ostm1, Ovol1, Padi3, Pah, Pds5a, Per2, Pex3, Pfkl, Pkp3, Plcd1, Plin2, Pmel, Pnn, Ppard, Ppp1r13l, Ppp2r5a, Prickle1,
Prss8, Ptch1, Pygo2, Rad18, Raf1, Rassf9, Rela, Rhbdf2, Runx2, Ryr1, Sav1, Scd1, Scd2, Sfn, Sgk3, Sgta, Sharpin, Shh, Slc24a5, Slc27a4, Slc30a4, Soat1, Sod1, Sox10, Sox18,
Sox21, Sp6, Spink5, St14, Stag1, Tal1, Tbrg1, Tgfa, Tgm3, Tm9sf4, Tmem79, Tmprss6, Traf6, Trex1, Trp63, Trps1, Trpv3, Ttc7, Tuft1, Twist2, Tyr, Uaca, Vdr, Xpc, Zdhhc13,
Zdhhc21, Zmpste24
